BL3837 (KDM5A)
Homo sapiens, Harmonizome dataset NURSA Protein Complexes

Set type: protein complex
Association: protein-protein complex associations by identification of protein in complex recovered using IP-MS
Measurement: protein complex by immuno-precipitation followed by mass spectrometry

Genes (259):
ACTC1, ACTG1, ACTG2, ACTL6A, AHNAK, ANLN, ANXA7, API5, ARFGEF2, ARHGAP1, ARHGAP32, ARHGEF1, ATG16L1, ATG5, BABAM1, BAG6, CAND1, CAPG, CCT2, CCT3, CCT4, CCT7, CCT8, CDKN2AIP, CHD4,
CHD5, CHTF18, CKAP5, CLASP1, CLASP2, CLTC, CNN2, CNOT1, CNOT7, CNOT9, COPB1, CRMP1, CSE1L, CTNND1, DCD, DDX17, DDX19A, DDX19B, DDX21, DDX39A, DDX3Y, DDX46, DDX5, DEK, DHX9,
DIAPH1, DIAPH3, DNAH2, DNM1L, DNM2, DNM3, DNMBP, DRG1, DSP, DYNC1H1, ECPAS, EEF1A1, EEF1A2, EIF4A1, EIF4A2, EIF4A3, EIF4G1, EMSY, EPRS1, FASN, FEN1, FHL2, FKBP15, FLNA, FLNB,
FOXK1, FUS, GALNT8, GAPVD1, GAR1, GATAD1, GATAD2A, GATAD2B, GCN1, GGA2, GMPS, GRIPAP1, GTF2I, H1-3, HCFC1, HDAC1, HDAC2, HDLBP, HEATR5A, HECTD3, HELLS, HLTF, HNRNPH1, HNRNPK, HNRNPM,
HNRNPU, HRNR, HSP90AA1, HSP90AB1, HSP90B1, HSPA1B, HSPA1L, HSPA2, HSPA5, HSPA6, HSPA8, HSPA9, HSPB1, HSPD1, ILF3, IPO5, IQGAP1, JUP, KDM1A, KDM3B, KDM5A, KHSRP, KIAA1217, KIF23, KIF2A,
KIF2C, KIF5A, KIF5B, KIF5C, KIFC1, KLC4, KPNA1, KPNB1, LIMCH1, LMNA, LOC100130507, LRRC40, MAGED2, MAP2K1, MAP2K2, MAP2K7, MATR3, MDC1, MDM4, MLH1, MMS19, MOB1A, MORF4L1, MORF4L2, MSH2,
MSH6, MTA2, MYH11, MYH9, NDRG1, NELFB, NIBAN2, NUDC, NUMA1, NUP155, NUP93, OXSR1, PAPSS2, PARP1, PATL1, PCBP1, PCBP2, PCBP3, PCMTD2, PDCD10, PDCD6IP, PDXDC1, PFKP, PHF12, PHGDH,
PLIN3, PLOD1, PLOD3, PRDX1, PSME3, PTBP1, PUF60, RABGAP1, RACGAP1, RAD50, RAVER1, RBBP4, RBBP7, RBM10, RBM25, RBMX, RCOR1, RFC2, RFC3, RFC4, RFC5, RIF1, RIN1, RPA1, RPA2,
RPL10A, RPL11, RPL29, RPLP0, RPRD2, RPS13, RPS25, RPS3, RPS6KA4, RUVBL1, RUVBL2, SARS2, SEPTIN2, SEPTIN9, SETD2, SIN3B, SLC4A1AP, SMARCC2, SMC1A, SMC2, SMC3, SMC4, SNRNP27, STK25, SYMPK,
TAF6, TANC1, TARDBP, TCOF1, TCP1, TLN1, TOP1, TOP2A, TPD52, TPR, TRIM21, TRIM28, TRIP13, TTN, TUBA1B, TUBA1C, TUBA3E, TUBA4A, TUBB, TUBB2A, TUBB3, TUBB4B, TUBB6, TUBB7P, UBE2Z,
UPF2, VIM, WRNIP1, WTAP, XPO1, XRCC6, YWHAG, ZC3HAV1L, ZMYND8
